GO term: transmembrane receptor protein kinase activity
Species: Mus musculus
Database: Gene Ontology annotations
Description: Combining with a signal and transmitting the signal from one side of the membrane to the other to initiate a change in cell activity by catalysis of the reaction: a protein + ATP = a phosphoprotein + ADP.
Identifier: GO:0019199
Parent terms: is a protein kinase activity; is a transmembrane signaling receptor activity
Child terms with annotated genes: transmembrane receptor protein serine/threonine kinase activity (17); transmembrane receptor protein tyrosine kinase activity (64)
Aspect: molecular function
Evidence codes: ISO sequence orthology

Genes annotated directly (1):
- Tek (TEK receptor tyrosine kinase): enables, ISO

Further genes annotated to more specific terms (80):
- Acvr1 (activin A receptor, type 1)
- Acvr1b (activin A receptor, type 1B)
- Acvr1c (activin A receptor, type IC)
- Acvr2a (activin receptor IIA)
- Acvr2b (activin receptor IIB)
- Acvrl1 (activin A receptor, type II-like 1)
- Alk (anaplastic lymphoma kinase)
- Amhr2 (anti-Mullerian hormone type 2 receptor)
- Axl (AXL receptor tyrosine kinase)
- Bmpr1a (bone morphogenetic protein receptor, type 1A)
- Bmpr1b (bone morphogenetic protein receptor, type 1B)
- Bmpr2 (bone morphogenetic protein receptor type 2)
- Csf1r (colony stimulating factor 1 receptor)
- Ddr1 (discoidin domain receptor family, member 1)
- Ddr2 (discoidin domain receptor family, member 2)
- Efemp1 (epidermal growth factor-containing fibulin-like extracellular matrix protein 1)
- Egfr (epidermal growth factor receptor)
- Epha1 (Eph receptor A1)
- Epha10 (Eph receptor A10)
- Epha2 (Eph receptor A2)
- Epha3 (Eph receptor A3)
- Epha4 (Eph receptor A4)
- Epha5 (Eph receptor A5)
- Epha6 (Eph receptor A6)
- Epha7 (Eph receptor A7)
- Epha8 (Eph receptor A8)
- Ephb1 (Eph receptor B1)
- Ephb2 (Eph receptor B2)
- Ephb3 (Eph receptor B3)
- Ephb4 (Eph receptor B4)
- Ephb6 (Eph receptor B6)
- Erbb2 (erb-b2 receptor tyrosine kinase 2)
- Erbb4 (erb-b2 receptor tyrosine kinase 4)
- Fbxw7as1 (F-box and WD-40 domain protein 7 antisense transcript 1)
- Fgfr1 (fibroblast growth factor receptor 1)
- Fgfr2 (fibroblast growth factor receptor 2)
- Fgfr3 (fibroblast growth factor receptor 3)
- Fgfr4 (fibroblast growth factor receptor 4)
- Fgfrl1 (fibroblast growth factor receptor-like 1)
- Flt1 (FMS-like tyrosine kinase 1)
- Flt3 (FMS-like tyrosine kinase 3)
- Flt4 (FMS-like tyrosine kinase 4)
- Hjv (hemojuvelin BMP co-receptor)
- Igf1r (insulin-like growth factor I receptor)
- Insr (insulin receptor)
- Insrr (insulin receptor-related receptor)
- Kdr (kinase insert domain protein receptor)
- Kit (Kit proto-oncogene receptor tyrosine kinase)
- Ltk (leukocyte tyrosine kinase)
- Ly6g6e (lymphocyte antigen 6 family member G6E)
- Mertk (MER proto-oncogene tyrosine kinase)
- Met (met proto-oncogene, receptor tyrosine kinase)
- Mst1r (macrophage stimulating 1 receptor (c-met-related tyrosine kinase))
- Mup1 (major urinary protein 1)
- Mup11 (major urinary protein 11)
- Mup2 (major urinary protein 2)
- Mup3 (major urinary protein 3)
- Mup4 (major urinary protein 4)
- Mup5 (major urinary protein 5)
- Musk (muscle, skeletal, receptor tyrosine kinase)
- Nrg2 (neuregulin 2)
- Nrp1 (neuropilin 1)
- Nrp2 (neuropilin 2)
- Ntrk1 (neurotrophic tyrosine kinase, receptor, type 1)
- Ntrk2 (neurotrophic tyrosine kinase, receptor, type 2)
- Ntrk3 (neurotrophic tyrosine kinase, receptor, type 3)
- Pdgfra (platelet derived growth factor receptor, alpha polypeptide)
- Pdgfrb (platelet derived growth factor receptor, beta polypeptide)
- Pdgfrl (platelet-derived growth factor receptor-like)
- Ret (ret proto-oncogene)
- Ror1 (receptor tyrosine kinase-like orphan receptor 1)
- Ror2 (receptor tyrosine kinase-like orphan receptor 2)
- Ros1 (Ros1 proto-oncogene, receptor tyrosine kinase)
- Sostdc1 (sclerostin domain containing 1)
- Tgfbr1 (transforming growth factor, beta receptor I)
- Tgfbr2 (transforming growth factor, beta receptor II)
- Tgfbr3 (transforming growth factor, beta receptor III)
- Tgfbr3l (transforming growth factor, beta receptor III-like)
- Tie1 (tyrosine kinase with immunoglobulin-like and EGF-like domains 1)
- Tyro3 (TYRO3 protein tyrosine kinase 3)
